Set: emg: myopathic abnormalities
Species: Homo sapiens
Database: Harmonizome dataset HPO Gene-Disease Associations
Description: The presence of abnormal electromyographic patterns indicative of myopathy, such as small-short polyphasic motor unit potentials. (Human Phenotype Ontology, HP_0003458)
Link: http://compbio.charite.de/hpoweb/showterm?id=HP:0003458
Set type: phenotype
Association: gene-phenotype associations by mapping disease genes to disease phenotypes
Measurement: association by data aggregation

Genes (25):
NEB, LMNA, SLC25A4, CRYAB, TK2, TNPO3, FKRP, MYH7, SGCA, TTN, DES, GNE, ACTA1, TWNK, LAMP2, LARGE1, TPM3, DYSF, LDB3, TRIM32, BAG3, POLG, ANO5, MYOT, BIN1
